# abnormal olfactory bulb layer morphology

Organism: Mus musculus
Source: Mouse Genome Informatics, Mammalian Phenotype annotations of single-gene genotypes

any structural anomaly of the laminar structure of the forebrain region that coordinates neuronal signaling involved in the perception of smell

Genes whose perturbation gives this phenotype (7):
- Apc2 (APC regulator of WNT signaling pathway 2): Apc2<tm1Mno>/Apc2<tm1Mno> PMID:22573669
- Igf1 (insulin-like growth factor 1): Igf1<tm1Arge>/Igf1<tm1Arge> PMID:12591604
- Kifbp (kinesin family binding protein): Kifbp<em1Hmy>/Kifbp<em1Hmy> PMID:29192291; Kifbp<em2Hmy>/Kifbp<em2Hmy> PMID:29192291
- Plxnb2 (plexin B2): Plxnb2<tm1Matl>/Plxnb2<tm1Matl> PMID:23175841
- Rora (RAR-related orphan receptor alpha): Rora<sg>/Rora<sg> PMID:10321020
- Sh2d3c (SH2 domain containing 3C): Sh2d3c<tm1.1Ebp>/Sh2d3c<tm1.1Ebp> PMID:20881139
- Zeb1 (zinc finger E-box binding homeobox 1): Zeb1<Tw>/Zeb1<Tw> PMID:11776395

Further genes annotated to more specific terms (16):
- Agtpbp1 (ATP/GTP binding protein 1)
- Ccdc88a (coiled coil domain containing 88A)
- Cnga3 (cyclic nucleotide gated channel alpha 3)
- Dab1 (disabled 1)
- Dlx5 (distal-less homeobox 5)
- Gucy2d (guanylate cyclase 2d)
- Hcn4 (hyperpolarization-activated, cyclic nucleotide-gated K+ 4)
- Kirrel2 (kirre like nephrin family adhesion molecule 2)
- Kirrel3 (kirre like nephrin family adhesion molecule 3)
- Ndufs4 (NADH:ubiquinone oxidoreductase core subunit S4)
- Nmnat2 (nicotinamide nucleotide adenylyltransferase 2)
- Pink1 (PTEN induced putative kinase 1)
- Pten (phosphatase and tensin homolog)
- Reln (reelin)
- Tbr1 (T-box brain transcription factor 1)
- Tshz1 (teashirt zinc finger family member 1)

Identifier: MP:0009946
Synonyms: abnormal olfactory bulb lamina morphology
Parent terms: is a abnormal olfactory bulb morphology
Child terms with annotated genes: abnormal olfactory bulb external plexiform layer morphology (4); abnormal olfactory bulb glomerular layer morphology (13); abnormal olfactory bulb granule cell layer morphology (7); abnormal olfactory bulb internal plexiform layer morphology (2); abnormal olfactory bulb mitral cell layer morphology (11); abnormal olfactory bulb outer nerve layer morphology (2)
